Organism: Homo sapiens
Source: Enrichr library BioPlex 2017
Set type: proteins that physically interact with the named protein or belong to its complex
Resource: http://bioplex.hms.harvard.edu/

Genes (20):
- CDC50B (cell division cycle 50 P4-ATPase accessory subunit B)
- DDX39A (DExD-box helicase 39A)
- DKKL1 (dickkopf like acrosomal protein 1)
- DTWD2 (DTW motif tRNA-uridine aminocarboxypropyltransferase 2)
- FGFRL1 (fibroblast growth factor receptor like 1)
- IL27RA (interleukin 27 receptor subunit alpha)
- LYPD6 (LY6/PLAUR domain containing 6)
- NAALADL2 (N-acetylated alpha-linked acidic dipeptidase like 2)
- NXPH2 (neurexophilin 2)
- PCDH12 (protocadherin 12)
- PCDH20 (protocadherin 20)
- PCDHGB1 (protocadherin gamma subfamily B, 1)
- PSG8 (pregnancy specific beta-1-glycoprotein 8)
- RPL28 (ribosomal protein L28)
- SIRT6 (sirtuin 6)
- ST8SIA4 (ST8 alpha-N-acetyl-neuraminide alpha-2,8-sialyltransferase 4)
- USP36 (ubiquitin specific peptidase 36)
- VAPB (VAMP associated protein B and C)
- XAGE1A (X antigen family member 1A)
- ZBBX (zinc finger B-box domain containing)

Set: CELSR2
